Organism: Homo sapiens
Source: miEAA, miRTarBase mature

microRNAs (8):
- hsa-miR-155-5p
- hsa-miR-195-3p
- hsa-miR-365a-3p
- hsa-miR-365b-3p
- hsa-miR-4312
- hsa-miR-532-5p
- hsa-miR-6869-5p
- hsa-miR-802

microRNA set: DENND1B
